NONMMUG020758
Mus musculus, miEAA, NPInter mature

microRNAs (3):
- mmu-miR-615-3p
- mmu-miR-6339
- mmu-miR-6386
